Organism: Homo sapiens
Source: Enrichr library PheWeb 2019
Set type: genes mapped to variants associated with a trait
Resource: http://pheweb.sph.umich.edu/

Genes (21):
AC016251.1, BACE2, CUL4B, DUSP22, FAM3B, GPR26, ITSN2, KCTD16, KIAA1614, PAG1, PCDH15, PDE4DIP, PHYHIPL, PLCB1, RCOR1, RHBDL3, SLC1A4, TMEM244, TMEM47, TPO, ZWINT

Gene list: Conjunctivitis, noninfectious
